Organism: Homo sapiens
Source: Human Phenotype Ontology gene annotations

Genes with this phenotype in their diseases (61):
- ADAMTS2 (ADAM metallopeptidase with thrombospondin type 1 motif 2): Ehlers-Danlos syndrome, dermatosparaxis type (OMIM:225410, 1/1)
- ANO6 (anoctamin 6): Scott syndrome (ORPHA:806, occasional)
- BCOR (BCL6 corepressor): Acute promyelocytic leukemia (ORPHA:520, frequent)
- BLOC1S3 (biogenesis of lysosomal organelles complex 1 subunit 3): Hermansky-Pudlak syndrome 8 (OMIM:614077)
- BLOC1S5 (biogenesis of lysosomal organelles complex 1 subunit 5): Hermansky-Pudlak syndrome 11 (OMIM:619172, 1/2)
- C1R (complement C1r): Ehlers-Danlos syndrome, periodontal type 1 (OMIM:130080, 24/28)
- C1S (complement C1s): Ehlers-Danlos syndrome, periodontal type 2 (OMIM:617174, 51/58)
- CAT (catalase): Acatalasemia (ORPHA:926, occasional)
- ELMO2 (engulfment and cell motility 2): primary intraosseous venous malformation (OMIM:606893, 8/8)
- F10 (coagulation factor X): congenital factor X deficiency (OMIM:227600); Congenital factor X deficiency (ORPHA:328, frequent)
- F13A1 (coagulation factor XIII A chain): factor XIII, A subunit, deficiency of (OMIM:613225, 2/2); Congenital factor XIII deficiency (ORPHA:331, occasional)
- F13B (coagulation factor XIII B chain): Congenital factor XIII deficiency (ORPHA:331, occasional)
- F2 (coagulation factor II, thrombin): congenital prothrombin deficiency (OMIM:613679)
- F5 (coagulation factor V): Congenital factor V deficiency (ORPHA:326, occasional)
- F7 (coagulation factor VII): Congenital factor VII deficiency (ORPHA:327, frequent)
- F8 (coagulation factor VIII): hemophilia A (OMIM:306700, 39/151); Moderate hemophilia A (ORPHA:169805, frequent)
- FCGR2C (Fc gamma receptor IIc (gene/pseudogene)): Immune thrombocytopenia (ORPHA:3002, occasional)
- FGA (fibrinogen alpha chain): congenital afibrinogenemia (OMIM:202400, 2/10); Familial afibrinogenemia (ORPHA:98880, very frequent); Familial dysfibrinogenemia (ORPHA:98881, very frequent); 1 more
- FGB (fibrinogen beta chain): congenital afibrinogenemia (OMIM:202400, 2/10); Familial afibrinogenemia (ORPHA:98880, very frequent); Familial dysfibrinogenemia (ORPHA:98881, very frequent); 1 more
- FGG (fibrinogen gamma chain): congenital afibrinogenemia (OMIM:202400, 2/10); Familial afibrinogenemia (ORPHA:98880, very frequent); Familial dysfibrinogenemia (ORPHA:98881, very frequent); 1 more
- FIP1L1 (factor interacting with PAPOLA and CPSF1): Acute promyelocytic leukemia (ORPHA:520, frequent)
- FYB1 (FYN binding protein 1): thrombocytopenia 3 (OMIM:273900, 1/5)
- GALE (UDP-galactose-4-epimerase): thrombocytopenia 13, syndromic (OMIM:620776, 1/1)
- GBA1 (glucosylceramidase beta 1): Gaucher disease type 1 (ORPHA:77259, frequent)
- GGCX (gamma-glutamyl carboxylase): body skin hyperlaxity due to vitamin K-dependent coagulation factor deficiency (OMIM:610842, 1/1)
- GP1BA (glycoprotein Ib platelet subunit alpha): Bernard-Soulier syndrome, type A2, autosomal dominant (OMIM:153670); Bernard-Soulier syndrome (ORPHA:274, occasional); Bernard-Soulier syndrome (OMIM:231200)
- GP1BB (glycoprotein Ib platelet subunit beta): Bernard-Soulier syndrome (ORPHA:274, occasional); Bernard-Soulier syndrome (OMIM:231200)
- GP9 (glycoprotein IX platelet): Bernard-Soulier syndrome (ORPHA:274, occasional); Bernard-Soulier syndrome (OMIM:231200)
- HIVEP2 (HIVEP zinc finger 2): intellectual developmental disorder, autosomal dominant 43 (OMIM:616977, 1/1)
- HPS1 (HPS1 biogenesis of lysosomal organelles complex 3 subunit 1): Hermansky-Pudlak syndrome 1 (OMIM:203300)
- HPS3 (HPS3 biogenesis of lysosomal organelles complex 2 subunit 1): Hermansky-Pudlak syndrome 3 (OMIM:614072, 1/1)
- IFNG (interferon gamma): Idiopathic aplastic anemia (ORPHA:88, occasional)
- IL18BP (interleukin 18 binding protein): hepatitis, fulminant viral, susceptibility to (OMIM:618549, 1/1)
- IRF2BP2 (interferon regulatory factor 2 binding protein 2): Acute promyelocytic leukemia (ORPHA:520, frequent)
- ITGA2B (integrin subunit alpha 2b): Glanzmann thrombasthenia 1 (OMIM:273800); Glanzmann thrombasthenia (ORPHA:849, frequent)
- ITGB3 (integrin subunit beta 3): Glanzmann thrombasthenia (ORPHA:849, frequent)
- JAK2 (Janus kinase 2): Polycythemia vera (ORPHA:729, very frequent)
- KIF23 (kinesin family member 23): Congenital dyserythropoietic anemia type III (ORPHA:98870, occasional)
- LMAN1 (lectin, mannose binding 1): Combined deficiency of factor V and factor VIII (ORPHA:35909, frequent)
- LYST (lysosomal trafficking regulator): Attenuated Chédiak-Higashi syndrome (ORPHA:352723, very frequent); Chédiak-Higashi syndrome (ORPHA:167, occasional)
- MCFD2 (multiple coagulation factor deficiency 2, ER cargo receptor complex subunit): Combined deficiency of factor V and factor VIII (ORPHA:35909, frequent)
- MYD88 (MYD88 innate immune signal transduction adaptor): Waldenström macroglobulinemia (ORPHA:33226, frequent)
- NABP1 (nucleic acid binding protein 1): Acute promyelocytic leukemia (ORPHA:520, frequent)
- NPM1 (nucleophosmin 1): Acute promyelocytic leukemia (ORPHA:520, frequent)
- NUMA1 (nuclear mitotic apparatus protein 1): Acute promyelocytic leukemia (ORPHA:520, frequent)
- PLCG1 (phospholipase C gamma 1): immune dysregulation, autoimmunity, and autoinflammation (OMIM:620514, 1/1)
- PML (PML nuclear body scaffold): Acute promyelocytic leukemia (ORPHA:520, frequent)
- PRF1 (perforin 1): Idiopathic aplastic anemia (ORPHA:88, occasional)
- PRKAR1A (protein kinase cAMP-dependent type I regulatory subunit alpha): Acute promyelocytic leukemia (ORPHA:520, frequent)
- RACGAP1 (Rac GTPase activating protein 1): Congenital dyserythropoietic anemia type III (ORPHA:98870, occasional)
- RARA (retinoic acid receptor alpha): Acute promyelocytic leukemia (ORPHA:520, frequent)
- SBDS (SBDS ribosome maturation factor): Idiopathic aplastic anemia (ORPHA:88, occasional)
- SCARB2 (scavenger receptor class B member 2): Gaucher disease type 1 (ORPHA:77259, frequent)
- SERPINF2 (serpin family F member 2): Congenital alpha2-antiplasmin deficiency (ORPHA:79, occasional)
- STAT3 (signal transducer and activator of transcription 3): Acute promyelocytic leukemia (ORPHA:520, frequent)
- STAT5B (signal transducer and activator of transcription 5B): Acute promyelocytic leukemia (ORPHA:520, frequent)
- TBL1XR1 (TBL1X/Y related 1): Acute promyelocytic leukemia (ORPHA:520, frequent)
- TERC (telomerase RNA component): Idiopathic aplastic anemia (ORPHA:88, occasional)
- TERT (telomerase reverse transcriptase): Idiopathic aplastic anemia (ORPHA:88, occasional)
- WAS (WASP actin nucleation promoting factor): Wiskott-Aldrich syndrome (OMIM:301000); Wiskott-Aldrich syndrome (ORPHA:906, occasional)
- ZBTB16 (zinc finger and BTB domain containing 16): Acute promyelocytic leukemia (ORPHA:520, frequent)

Phenotype: Gingival bleeding
Hemorrhage affecting the gingiva.
Identifier: HP:0000225
Synonyms: Bleeding gums; Gingival haemorrhage; Gingival hemorrhage; Gingivorrhagia
Parent terms: is a Abnormal gingiva morphology; is a Abnormal bleeding
